Organism: Homo sapiens
Source: Gene Ontology annotations
Aspect: biological process
Evidence codes: IEA electronic annotation; ISS sequence or structural similarity; TAS traceable author statement

Genes annotated directly (3):
- ISL1 (ISL LIM homeobox 1): involved in, ISS; IEA
- POU4F1 (POU class 4 homeobox 1): involved in, ISS; IEA
- SEMA3A (semaphorin 3A): involved in, TAS PMID:19909241

Further genes annotated to more specific terms (254):
ABCB5, ABI2, ACTL6A, ACVR2B, ACVRL1, ADAMTS18, AGTPBP1, ALDH1A3, ANGPTL7, ATF4, ATF6, ATOH7, ATP2B4, ATP8A2, BBS4, BFSP1, BLOC1S3, BMP6, BMP7, BMPR1B, BMPR2, BSG, C12orf57, C1QA, C3,
CACNA1C, CALB1, CASP2, CEP290, CHD7, CHRDL1, CLDN19, CLDN3, CNGA3, COL4A1, COL5A1, COL5A2, CPAMD8, CRB1, CRB2, CRYAA, CRYBA1, CRYBA2, CRYBA4, CRYBB1, CRYBB2, CRYBB3, CRYBG3, CRYGA, CRYGB,
CRYGC, CRYGD, CRYGN, CRYGS, CYP1A1, CYP1B1, DAG1, DCX, DLL1, DMD, DRD2, DSCAM, DTNB, DTNBP1, DZANK1, EFEMP1, EFNA5, EPHA2, FBN1, FBN2, FGF9, FLT1, FOS, FOXC1, FOXE3,
FOXF2, FOXL2, FOXN4, FREM2, FZD4, FZD5, GDF3, GPM6A, HDAC1, HDAC2, HES5, HIPK1, HIPK2, HPCA, HSF4, IFT122, INHBA, ITGAM, KDM2B, KDM5B, KRT12, LCTL, LENEP, LHX1, LRP5,
MAB21L1, MAB21L2, MAF, MED1, MEGF11, MEIS1, MEIS2, MEIS3, MEIS3P1, MEIS3P2, MFAP2, MFAP5, MFSD2A, MTNR1B, MYH15, MYO7A, MYOM1, MYOM2, NES, NEUROD1, NEUROD4, NF1, NF2, NHS, NIPBL,
NKD1, NPHP1, NRL, NRP1, OLFM3, OPN4, OPN5, OSR2, P2RY12, PAX2, PAX4, PAX6, PBX1, PBX2, PBX3, PBX4, PDE6A, PDE6B, PDGFRA, PDGFRB, PER2, PHACTR4, PHOX2B, PITX2, PITX3,
PLAAT1, PLAAT3, PMEL, POU4F2, PPP2R3A, PRICKLE1, PROM1, PROX1, PROX2, PRSS56, PSEN1, PTF1A, PTPRM, PXDN, RAB18, RAB3GAP1, RARG, RBP4, RD3, RDH13, RORB, RP1, RP1L1, RPE65, RPGR,
RS1, SALL2, SAMD11, SAMD7, SAXO6, SCAPER, SCO2, SDK1, SDK2, SERPINF1, SGCA, SGCB, SGCD, SGCG, SH3PXD2B, SHROOM2, SIPA1L3, SIX3, SIX6, SKI, SLC17A6, SLC17A7, SLC17A8, SLC1A1, SLC39A5,
SLC44A4, SLC6A3, SMARCA4, SMARCD3, SMG9, SMOC1, SNTA1, SNTB1, SOX11, SOX12, SOX2, SOX4, SOX8, SOX9, SSPN, STAT3, STAU2, STRA6, TBC1D32, TBX2, TDRD7, TENM3, TFAP2A, TFAP2B, TGFB2,
TH, THY1, TMEM132E, TMOD1, TOPORS, TSKU, TSPAN12, TTLL5, TULP1, TWIST1, TYRP1, UNC45B, USP45, VEGFA, WNT16, WNT2, WNT2B, WNT5A, WNT5B, WNT6, WNT7A, WNT7B, WNT9A, WNT9B, WT1,
XRN2, ZDHHC16, ZHX2, ZNF513

GO term: sensory system development
The process whose specific outcome is the progression of a sensory system over time from its formation to the mature structure.
Identifier: GO:0048880
Parent terms: is a system development; is a animal gross anatomical part developmental process
Child terms with annotated genes: lateral line system development (3); visual system development (251)
